microRNA set: TBX3
Species: Homo sapiens
Database: miEAA, miRTarBase mature

microRNAs (5):
- hsa-miR-1226-3p
- hsa-miR-128-3p
- hsa-miR-137-3p
- hsa-miR-206
- hsa-miR-22-3p
